GO term: skeletal muscle fiber development
Species: Homo sapiens
Database: Gene Ontology annotations
Description: The process whose specific outcome is the progression of the skeletal muscle fiber over time, from its formation to the mature structure. Muscle fibers are formed by the maturation of myotubes. They can be classed as slow, intermediate/fast or fast.
Identifier: GO:0048741
Synonyms: skeletal muscle fibre development; skeletal myofiber development; skeletal myofibre development
Parent terms: is a myotube cell development; part of skeletal muscle tissue development
Child terms with annotated genes: neuromuscular junction development, skeletal muscle fiber (1)
Aspect: biological process
Evidence codes: IBA biological aspect of ancestor; IEA electronic annotation; IMP mutant phenotype; ISS sequence or structural similarity

Genes annotated directly (8):
- CAV2 (caveolin 2): involved in, ISS
- COL6A1 (collagen type VI alpha 1 chain): involved in, IBA
- KLHL40 (kelch like family member 40): involved in, ISS; IBA; IEA
- MYORG (myogenesis regulating glycosidase): involved in, IMP PMID:19706595; ISS; IBA; IEA
- PLEC (plectin): involved in, IEA
- PPP3CA (protein phosphatase 3 catalytic subunit alpha): involved in, ISS
- SELENON (selenoprotein N): involved in, IBA
- SKI (SKI proto-oncogene): involved in, ISS

Genes annotated directly: involved in, ISS; IEA (4):
RYR1, ACTA1, LMOD3, PPP3CB

Further genes annotated to more specific terms (1):
- CNTNAP1 (contactin associated protein 1)
